Organism: Homo sapiens
Source: Enrichr library huMAP
Set type: proteins that physically interact with the named protein or belong to its complex
Resource: http://proteincomplexes.org/

Genes (12):
- STX1B (syntaxin 1B)
- VSNL1 (visinin like 1)
- SNCB (synuclein beta)
- HPCA (hippocalcin)
- CDH13 (cadherin 13)
- MAPT (microtubule associated protein tau)
- DPYSL3 (dihydropyrimidinase like 3)
- SNAP91 (synaptosome associated protein 91)
- DPYSL2 (dihydropyrimidinase like 2)
- NCALD (neurocalcin delta)
- CAMK2B (calcium/calmodulin dependent protein kinase II beta)
- SYN1 (synapsin I)

Set: CAMK2A
